Neural cell, Undefined
Homo sapiens, CellMarker 2.0

Cell Ontology: CL:0002319
Papers: Sodium valproate rescues expression of TRANK1 in iPSC-derived neural cells that carry a genetic variant associated with serious mental illness. Molecular psychiatry 2019 (PMID 30135510)
Tissue: Undefined
Condition: normal

Marker genes (2):
- MAP2 (microtubule associated protein 2): experiment (PMID 30135510)
- Nestin: experiment (PMID 30135510)
